# PD229820

Organism: Homo sapiens
Source: Probes & Drugs

Targets (6):
- LMGT2: biochemical pActivity 5.26
- FTL (ferritin light chain): biochemical pActivity 4.55
- HT1: biochemical pActivity 5.24
- ALDH1A1 (aldehyde dehydrogenase 1 family member A1): biochemical pActivity 4.45
- SLC2A1 (solute carrier family 2 member 1): biochemical pActivity 5.62
- MAPT (microtubule associated protein tau): biochemical pActivity 4.75
